Organism: Homo sapiens
Source: Probes & Drugs

Targets (5):
- TRPV1 (transient receptor potential cation channel subfamily V member 1): antagonist; biochemical pActivity 7.5; cellular pActivity 8.17
- TRPM8 (transient receptor potential cation channel subfamily M member 8): antagonist; biochemical pActivity 6.21; cellular pActivity 6.4
- OPRM1 (opioid receptor mu 1): biochemical pActivity 12.02
- KCNH2 (potassium voltage-gated channel subfamily H member 2): biochemical pActivity 6.0
- TRPA1 (transient receptor potential cation channel subfamily A member 1): cellular pActivity 5.35

Compound: BCTC
